mitochondrial degradosome
Candida tropicalis MYA-3404, Gene Ontology annotations

A mitochondrial protein complex with 3' to 5' exoribonuclease activity that participates in intron-independent turnover and processing of mitochondrial transcripts. In humans, the mitochondrial degradosome is a pentameric complex, and in yeast it exists as a heterodimer.

Identifier: GO:0045025
Synonyms: mtEXO
Parent terms: is a mitochondrial protein-containing complex; is a exoribonuclease complex
Aspect: cellular component
Evidence codes: IEA electronic annotation

Genes annotated directly (2):
- MSU1 (Msu1p): part of, IEA
- SUV3 (ATP-dependent RNA helicase): part of, IEA
